Organism: Homo sapiens
Source: Harmonizome dataset PFOCR Pathway Figure Associations 2024
Set type: pathway
Association: protein-pathway associations extracted from figures in published literature
Measurement: association by literature curation

Genes (11):
ALDH2, FHL3, FOXO1, FOXO3, G0S2, GSN, KLF9, SH3BP5, SLC16A3, UCP2, VIM

Gene set: PMC2650609__F6
Top network of upregulated genes in quadriceps muscles of COPD patients, compared with control subjects (Pathway Figure Optical Character Recognition, )
Study: PMC2650609
Link: https://pfocr.wikipathways.org/figures/PMC2650609__F6.html
